Organism: Homo sapiens
Source: Harmonizome dataset GeneSigDB Published Gene Signatures
Set type: PubMedID
Association: gene-PubMedID associations by PubMedID of publication reporting gene signature
Measurement: association by data aggregation

Genes (44):
AGER, BACH1, BZW1, CALM3, CBX7, CCNG1, CDK7, CDR1, CORO2B, CSF2RB, CYP17A1, DAZAP2, DEFA3, DEFA4, EIF4A2, ELAVL1, ELOB, FKBP8, FLI1, FNBP1, GCNT2, GPX1, HDAC1, HOXA2, IARS1,
ING1, LAMP1, MEIS3, MYC, MYL6, NDRG1, NUCLEOLIN, OSBPL3, PABPC1, PDCD4, PGRMC1, PNN, RNF4, SKP2, SLC35A1, SMARCA2, TPM3, TPMT, ZFP36L2

Gene list: 16174304-Figure2
Study: PMID:16174304
Link: http://genesigdb.org/genesigdb/signaturedetail.jsp?signatureId=16174304-Figure2
